microRNA set: GGCUCUG
Species: Rattus norvegicus
Database: miEAA, miRBase Seed family mature

microRNAs (1):
- rno-miR-760-3p
